Organism: Homo sapiens
Source: Harmonizome dataset Pathway Commons Protein-Protein Interactions
Set type: interacting protein
Association: protein-protein associations from low-throughput or high-throughput protein-protein interaction data
Measurement: association by data aggregation

Genes (24):
SSX5, SCAND1, YAP1, MAFF, ATF4, HMGN1, NFE2L3, MAPK8, NEDD4, RPS27A, CREBBP, CREB3L1, WWP1, ITCH, PHYHIP, MAFK, PEX14, TXN, NFE2L2, KAT2B, CREB5, CREBZF, MAFG, ELF5

Gene list: NFE2
nuclear factor, erythroid 2.  (NCBI Entrez Gene Database, 4778)
Link: http://www.ncbi.nlm.nih.gov/gene/4778
